# chromate transmembrane transporter activity

Organism: Aspergillus nidulans FGSC A4
Source: Gene Ontology annotations
Aspect: molecular function
Evidence codes: IEA electronic annotation

Enables the transfer of chromate from one side of a membrane to the other. Chromate is the anion of chromic acid, H2CrO4 (aq) or CrO3.

Genes annotated directly (2):
- ANIA_03341 (putative chromate ion transporter): enables, IEA
- ANIA_05427 (chromate transporter): enables, IEA

Identifier: GO:0015109
Parent terms: is a transmembrane transporter activity
